Organism: Homo sapiens
Source: Orphanet rare diseases and associated genes

Associated genes (1):
- SLC25A12 (solute carrier family 25 member 12): disease-causing germline mutation(s), PMID:19641205

Disease: Epileptic encephalopathy with global cerebral demyelination
Epileptic encephalopathy with global cerebral demyelination is a rare mitochondrial substrate carrier disorder characterized by severe muscular hypotonia, seizures (with or without episodic apnea) beginning in the first year of life, and arrested psychomotor development (affecting mainly motor skills). Severe spasticity with hyperreflexia has also been reported. Global cerebral hypomyelination is a characteristic imaging feature of this disease.
Identifier: ORPHA:353217
Parent terms: is a Mitochondrial substrate carrier disorder; is a Neurometabolic disease; is a Mitochondrial disease with epilepsy
